# pharynx

Organism: Caenorhabditis elegans
Source: WormEnrichr library Anatomy GeneRIF
Set type: genes linked to the term through PubMed papers that mention both

Genes (42):
daf-16, gur-3, ilys-3, rft-1, pha-1, pgp-5, lite-1, daf-2, daf-31, dbl-1, gtl-2, acr-7, svh-1, skn-1, osm-11, hlh-6, tni-3, rsks-1, slo-1, aak-2, ceh-28, lam-3, sup-37, ceh-19, tmc-1,
glit-1, col-99, pmr-1, tbx-2, mib-1, crt-1, rft-2, mir-259, mdt-15, hid-1, eat-17, nfyc-1, ser-7, elt-7, smn-1, sup-35, nfyb-1
